renal vesicle morphogenesis
Homo sapiens, Gene Ontology annotations

The process in which the anatomical structures of the renal vesicle are generated and organized. The renal vesicle is the primordial structure of the nephron epithelium, and is formed by the condensation of mesenchymal cells.

Identifier: GO:0072077
Parent terms: is a morphogenesis of an epithelium; part of renal vesicle development; part of nephron epithelium morphogenesis
Child terms with annotated genes: renal vesicle formation (3); metanephric renal vesicle morphogenesis (9)
Aspect: biological process
Evidence codes: IEA electronic annotation; ISS sequence or structural similarity

Genes annotated directly (1):
- LHX1 (LIM homeobox 1): involved in, ISS; IEA

Further genes annotated to more specific terms (8):
SIX2, SALL1, GREM1, PAX2, KIF26B, SMO, GDNF, PAX8
